VERATRIDINE
Homo sapiens, Probes & Drugs

Targets (8):
- SCN10A (sodium voltage-gated channel alpha subunit 10): activator
- SCN1A (sodium voltage-gated channel alpha subunit 1): biochemical pActivity 4.66
- SCN2A (sodium voltage-gated channel alpha subunit 2): biochemical pActivity 4.66
- SCN3A (sodium voltage-gated channel alpha subunit 3): biochemical pActivity 4.66
- SCN4A (sodium voltage-gated channel alpha subunit 4): partial agonist
- SCN5A (sodium voltage-gated channel alpha subunit 5): partial agonist; biochemical pActivity 6.3
- SCN8A (sodium voltage-gated channel alpha subunit 8): activator
- SCN9A (sodium voltage-gated channel alpha subunit 9): activator
